myelin sheath adaxonal region
Homo sapiens, miEAA, miRPathDB GO Cellular component mature

microRNAs (4):
hsa-miR-17-3p, hsa-miR-22-3p, hsa-miR-155-5p, hsa-miR-302a-3p
